GO term: chloroplast stroma (part 2 of 2)
Species: Arabidopsis thaliana
Database: Gene Ontology annotations
Description: The space enclosed by the double membrane of a chloroplast but excluding the thylakoid space. It contains DNA, ribosomes and some temporary products of photosynthesis.
Identifier: GO:0009570
Parent terms: is a plastid stroma; part of chloroplast
Child terms with annotated genes: chloroplast stromal thylakoid (12); chloroplastic endopeptidase Clp complex (9); plastoglobule (64); chloroplast nucleoid (60); chloroplast ribosome (2)
Aspect: cellular component
Evidence codes: HDA high-throughput direct assay; IBA biological aspect of ancestor; IDA direct assay; IEA electronic annotation; ISS sequence or structural similarity; TAS traceable author statement

Genes annotated directly, continued:
- FUG1: located in, HDA PMID:20061580
- G6PD1: located in, HDA PMID:20061580; IEA
- G6PD2: located in, HDA PMID:20061580; IEA
- GA2: located in, IDA PMID:11722763
- GAPA: located in, HDA PMID:16207701; HDA PMID:18633119; HDA PMID:20061580; IEA; 1 more
- GAPA-2: located in, HDA PMID:16207701; HDA PMID:18633119; HDA PMID:20061580; IEA
- GAPB: located in, HDA PMID:16207701; HDA PMID:18633119; HDA PMID:20061580; IEA
- GATB: located in, HDA PMID:16207701; HDA PMID:20061580
- GCH (GTP cyclohydrolase II): located in, HDA PMID:20061580
- GDC1: is active in, IBA | located in, HDA PMID:16207701; IDA PMID:21505433; IEA
- GHS1: located in, HDA PMID:20061580
- GLDP1: located in, HDA PMID:20061580
- GLT1: located in, HDA PMID:18633119; HDA PMID:20061580
- GLU1: located in, HDA PMID:16207701; HDA PMID:18633119; HDA PMID:20061580; IEA
- GLYR2: located in, HDA PMID:18633119; HDA PMID:20061580; IEA
- GOX1 (Aldolase-type TIM barrel family protein): located in, HDA PMID:18633119
- GOX2: located in, HDA PMID:18633119
- GPX1: located in, HDA PMID:18633119
- GR: located in, HDA PMID:16207701; HDA PMID:20061580
- GRF1: located in, HDA PMID:20061580
- GRF10: located in, IDA PMID:9276953
- GRF5: located in, IDA PMID:9276953
- GRF7: located in, IDA PMID:9276953
- GRF9: located in, IDA PMID:9276953
- GS2 (glutamine synthetase 2): located in, HDA PMID:16207701; HDA PMID:18633119; HDA PMID:20061580
- GSA1: located in, HDA PMID:16207701; HDA PMID:18633119; HDA PMID:20061580
- GSA2: located in, HDA PMID:16207701; HDA PMID:18633119; HDA PMID:20061580
- GSH1: located in, HDA PMID:16207701; HDA PMID:18633119; HDA PMID:20061580
- GSR2: located in, HDA PMID:20061580
- GSTF2: located in, HDA PMID:16207701; HDA PMID:18633119; HDA PMID:20061580
- GSTF8: located in, HDA PMID:18633119; HDA PMID:20061580
- GSTF9: located in, HDA PMID:18633119
- GSTL2: located in, HDA PMID:16207701; HDA PMID:18633119; HDA PMID:20061580
- GSTU19: located in, HDA PMID:16207701
- HCEF1 (high cyclic electron flow 1): located in, HDA PMID:16207701; HDA PMID:18633119; HDA PMID:20061580; IEA
- HCF101: located in, HDA PMID:20061580; IEA
- HCF107: located in, IDA PMID:15918885; IEA
- HCF109: is active in, IBA | located in, HDA PMID:20061580; IEA
- HCF136: located in, HDA PMID:16207701; HDA PMID:18633119
- HCF152: located in, IDA PMID:12782738; IEA
- HCF173: located in, IDA PMID:17435084; HDA PMID:20061580; IEA
- HCF244: located in, IDA PMID:23027666; IEA
- HDA14: located in, IDA PMID:29061669; IDA PMID:29247559; IEA
- HDH: located in, HDA PMID:16207701; HDA PMID:20061580
- HDR: located in, IDA PMID:15863698; HDA PMID:18633119; HDA PMID:20061580; IEA
- HDS: located in, HDA PMID:16207701; HDA PMID:18633119; HDA PMID:20061580; IEA
- HEMB1 (Aldolase superfamily protein): located in, HDA PMID:16207701; HDA PMID:18633119; HDA PMID:20061580
- HEMC (hydroxymethylbilane synthase): located in, HDA PMID:16207701; HDA PMID:18633119; HDA PMID:20061580
- HEME1: located in, HDA PMID:18633119; HDA PMID:20061580
- HEME2: located in, HDA PMID:16207701; HDA PMID:18633119; HDA PMID:20061580
- hemf2: located in, HDA PMID:20061580
- HISN6B: located in, HDA PMID:20061580
- HSK: located in, IDA PMID:15703056; HDA PMID:20061580; IEA
- HSP101: located in, HDA PMID:20061580
- HSP60-2: located in, HDA PMID:20061580
- Hsp81.4: located in, HDA PMID:20061580
- Hsp89.1: located in, HDA PMID:20061580
- HSP93-III: located in, IDA PMID:10427773; HDA PMID:16207701; HDA PMID:20061580; IEA
- HTB4: located in, HDA PMID:20061580
- HTB9: located in, HDA PMID:20061580
- IIL1: located in, HDA PMID:18633119; HDA PMID:20061580; IEA
- IMD1: located in, HDA PMID:16207701; HDA PMID:18633119; IDA PMID:19674406; HDA PMID:20061580; 1 more
- IMD2: located in, HDA PMID:16207701; HDA PMID:20061580; IEA
- IMD3: located in, HDA PMID:16207701; HDA PMID:18633119; HDA PMID:20061580; IEA
- IMPL1: located in, HDA PMID:16207701; HDA PMID:18633119; HDA PMID:20061580; IEA
- IPMI1: is active in, IBA | located in, IDA PMID:20663849; IEA
- IPMI2: is active in, IBA | located in, IDA PMID:20663849; IEA
- ISA3: located in, HDA PMID:16207701; HDA PMID:18633119; HDA PMID:20061580
- ISPD: located in, HDA PMID:16207701; HDA PMID:18633119; HDA PMID:20061580; IEA
- ISPF: located in, HDA PMID:18633119; HDA PMID:20061580; IEA
- J8: located in, IDA PMID:20841453
- KAS III: located in, HDA PMID:20061580
- KASI: located in, HDA PMID:16207701; HDA PMID:18633119; HDA PMID:20061580; IEA
- LAP1: located in, HDA PMID:20061580
- LAP2: located in, HDA PMID:20061580
- LDA: located in, HDA PMID:20061580; IEA
- LEJ1 (Cystathionine beta-synthase (CBS) family protein): located in, HDA PMID:18633119; HDA PMID:20061580; IEA
- LIN2: located in, HDA PMID:16207701; HDA PMID:18633119; HDA PMID:20061580
- LOX2: located in, HDA PMID:16207701; HDA PMID:18633119; HDA PMID:20061580
- LPA3: located in, HDA PMID:18633119
- LPD1: located in, IDA PMID:11056213; HDA PMID:20061580; IEA
- LQY1: located in, HDA PMID:16207701
- LSF1: located in, HDA PMID:16207701; IDA PMID:20018601
- LSMT-L: located in, HDA PMID:16207701; IDA PMID:22547063; IEA
- LTA2: located in, IDA PMID:10364395; IEA
- MAML-4: located in, HDA PMID:20061580
- MCD1: located in, IDA PMID:29967285
- MDAR6: located in, HDA PMID:16207701; HDA PMID:18633119; HDA PMID:20061580
- MDH: located in, HDA PMID:16207701; HDA PMID:18633119; IEA
- MEE32: located in, HDA PMID:18633119; HDA PMID:20061580
- MIND: located in, HDA PMID:20061580
- MKK4: is active in, IBA | located in, IDA PMID:19516975; IEA
- MOD1: located in, HDA PMID:16207701; HDA PMID:18633119; HDA PMID:20061580
- MORF9: located in, HDA PMID:16207701
- MRL7-L: is active in, IBA | located in, IDA PMID:21515910; IDA PMID:40587430; IEA
- MSRB1: located in, HDA PMID:18633119
- MSRB2: located in, HDA PMID:16207701
- MTO1: located in, HDA PMID:20061580
- MTO2: located in, HDA PMID:20061580
- NAP7: located in, HDA PMID:18633119; HDA PMID:20061580
- NCED2: is active in, IBA | located in, IDA PMID:12834401; IEA
- NCED3: is active in, IBA | located in, IDA PMID:12834401; IEA
- NCED6: is active in, IBA | located in, IDA PMID:12834401; IEA
- NCED9: is active in, IBA | located in, IDA PMID:12834401; IEA
- NCLPP7: located in, IDA PMID:11278690
- ndhH: located in, HDA PMID:20061580
- NDPK2: located in, HDA PMID:16207701; HDA PMID:18633119; HDA PMID:20061580
- NEET: located in, HDA PMID:18633119; HDA PMID:20061580
- NFU2: located in, HDA PMID:20061580; IEA
- NFU3: located in, HDA PMID:20061580; IEA
- NIR1: located in, HDA PMID:16207701; HDA PMID:18633119; HDA PMID:20061580
- NQR: located in, HDA PMID:18633119; HDA PMID:20061580
- NS1: located in, HDA PMID:20061580
- NTRC: located in, HDA PMID:18633119; HDA PMID:20061580
- NUDX14: located in, HDA PMID:20061580
- OASA1: located in, HDA PMID:20061580
- OASB: located in, HDA PMID:16207701; HDA PMID:18633119; HDA PMID:20061580; IEA
- OASC: located in, HDA PMID:20061580
- OTC: located in, HDA PMID:16207701; HDA PMID:18633119; HDA PMID:20061580
- OVA1: located in, HDA PMID:20061580
- OVA2: located in, HDA PMID:20061580
- OVA4 (Nucleotidylyl transferase superfamily protein): located in, HDA PMID:20061580
- OVA6: located in, HDA PMID:16207701; HDA PMID:20061580
- PAA1: located in, HDA PMID:16207701
- PAC (pale cress protein (PAC)): located in, IDA PMID:28805278
- PBCP: located in, HDA PMID:20061580
- PDE312: located in, HDA PMID:20061580
- PDE329: located in, HDA PMID:20061580
- PDE345: located in, HDA PMID:20061580
- PDH-E1 ALPHA: located in, HDA PMID:20061580
- PDH-E1 BETA: located in, HDA PMID:20061580
- PDIL1-2 (PDI-like 1-2): located in, IDA PMID:24684167
- PGDH: is active in, IBA | located in, HDA PMID:20061580
- PGI1 (phosphoglucose isomerase 1): located in, HDA PMID:16207701; HDA PMID:20061580; IEA
- PGK: located in, HDA PMID:20061580
- PGK1: located in, HDA PMID:16207701; HDA PMID:18633119; HDA PMID:20061580
- PGLP1: located in, HDA PMID:16207701; HDA PMID:18633119; HDA PMID:20061580
- PGM: located in, IDA PMID:10954083; HDA PMID:16207701; HDA PMID:18633119; HDA PMID:20061580
- PGR7: located in, IDA PMID:22180625; IEA
- PHR2: is active in, IDA PMID:41410382
- PHS1: located in, HDA PMID:16207701; HDA PMID:18633119; HDA PMID:20061580; IEA
- PIFI: is active in, IBA | located in, IDA PMID:17573537; IEA
- PKP-ALPHA: is active in, IBA | located in, HDA PMID:16207701; IDA PMID:17557808; HDA PMID:20061580; IEA
- PKP-BETA1: is active in, IBA | located in, HDA PMID:16207701; IDA PMID:17557808; HDA PMID:20061580; IEA
- PKp3: is active in, IBA | located in, IDA PMID:17557808; IEA
- PMSR4: located in, IDA PMID:10806242; HDA PMID:18633119; HDA PMID:20061580; IEA
- PPa6: located in, IDA PMID:15135060; HDA PMID:16207701; HDA PMID:18633119; HDA PMID:20061580; 1 more
- PPD1: located in, HDA PMID:16207701
- PPD6: located in, HDA PMID:18633119
- PPDK (pyruvate orthophosphate dikinase): located in, HDA PMID:16207701; HDA PMID:18633119; HDA PMID:20061580
- PREP1: located in, HDA PMID:16207701; HDA PMID:18633119; HDA PMID:20061580; IEA
- PrfB3 (peptide chain release factor): is active in, IBA | located in, IDA PMID:21771930; IEA
- PRK: located in, HDA PMID:16207701; HDA PMID:18633119; HDA PMID:20061580
- PRPL11: located in, HDA PMID:16207701; HDA PMID:18633119
- PRPL28: located in, HDA PMID:20061580
- PRPS20: located in, HDA PMID:16207701; HDA PMID:18633119; HDA PMID:20061580
- PSAT: located in, HDA PMID:18633119; HDA PMID:20061580
- PSB28: located in, HDA PMID:16207701; HDA PMID:18633119
- PSB29: located in, HDA PMID:16207701; HDA PMID:18633119; IEA
- PSBO1: located in, HDA PMID:16207701; HDA PMID:18633119
- PSBO2 (photosystem II subunit O-2): located in, HDA PMID:16207701; HDA PMID:18633119
- PSBP-1: located in, HDA PMID:16207701; HDA PMID:18633119
- PSBP-2: located in, HDA PMID:20061580
- PSBQ-2: located in, HDA PMID:18633119
- PSBQA: located in, HDA PMID:16207701; HDA PMID:18633119
- PSRP2 (RNA-binding (RRM/RBD/RNP motifs) family protein): located in, HDA PMID:16207701; HDA PMID:18633119; HDA PMID:20061580
- PSRP3/1: located in, HDA PMID:20061580
- PSRP4: located in, HDA PMID:20061580
- PTAC17 (plastid transcriptionally active 17): located in, HDA PMID:18633119; HDA PMID:20061580
- PTAC4: located in, HDA PMID:16207701; HDA PMID:18633119
- PUR2: located in, HDA PMID:20061580
- PUR4: located in, HDA PMID:16207701; HDA PMID:18633119; HDA PMID:20061580
- PUR5: located in, HDA PMID:20061580
- PUR7 (purin 7): located in, HDA PMID:20061580
- PWD: located in, HDA PMID:16207701; HDA PMID:18633119; HDA PMID:20061580
- PYD1: located in, HDA PMID:20061580
- PYRB: located in, HDA PMID:16207701; HDA PMID:20061580
- PyrD: located in, HDA PMID:20061580
- RABE1b: located in, HDA PMID:16207701; HDA PMID:18633119; HDA PMID:20061580
- rbcL: located in, HDA PMID:16207701; HDA PMID:18633119; HDA PMID:20061580
- RBCS1A: located in, HDA PMID:16207701; HDA PMID:18633119; HDA PMID:20061580; IEA
- RBCS1B (Ribulose bisphosphate carboxylase (small chain) family protein): located in, HDA PMID:16207701; HDA PMID:18633119; HDA PMID:20061580
- RBCS2B: located in, HDA PMID:16207701; HDA PMID:18633119
- RBCS3B: located in, HDA PMID:16207701; HDA PMID:18633119; HDA PMID:20061580
- RbcX2: located in, IDA PMID:21922322; IEA
- RBP31: located in, HDA PMID:16207701; HDA PMID:18633119; HDA PMID:20061580; IDA PMID:23110894
- RCA: is active in, IBA | located in, HDA PMID:16207701; HDA PMID:18633119; HDA PMID:20061580; IEA
- RIF10: located in, HDA PMID:16207701; HDA PMID:20061580
- ROC4: located in, HDA PMID:16207701; HDA PMID:18633119; HDA PMID:20061580; IDA PMID:8132503; 1 more
- RPE: located in, HDA PMID:16207701; HDA PMID:18633119; HDA PMID:20061580
- RPL12-A: located in, HDA PMID:18633119; HDA PMID:20061580
- RPL12-C: located in, HDA PMID:18633119
- rpl14: located in, HDA PMID:20061580
- RPL15: located in, HDA PMID:16207701; HDA PMID:18633119; HDA PMID:20061580
- rpl16: located in, HDA PMID:20061580
- rpl2: located in, HDA PMID:20061580
- rpl20: located in, HDA PMID:20061580
- RPL21C: located in, HDA PMID:16207701; HDA PMID:18633119; HDA PMID:20061580
- rpl22: located in, HDA PMID:20061580
- rpl23: located in, HDA PMID:20061580
- RPL24: located in, HDA PMID:18633119; HDA PMID:20061580
- RPL27: located in, HDA PMID:16207701; HDA PMID:20061580
- rpl36: located in, HDA PMID:20061580
- RPL4: located in, HDA PMID:16207701; HDA PMID:18633119; HDA PMID:20061580
- RPL9: located in, HDA PMID:16207701; HDA PMID:20061580
- rpoA: located in, HDA PMID:20061580
- rpoC2: located in, HDA PMID:20061580
- RPS1: located in, HDA PMID:18633119; HDA PMID:20061580
- rps11: located in, HDA PMID:20061580
- rps12: located in, HDA PMID:20061580
- rps12-A: located in, HDA PMID:20061580
- rps14: located in, HDA PMID:20061580
- rps15: located in, HDA PMID:16207701; HDA PMID:18633119
- RPS17: located in, HDA PMID:16207701; HDA PMID:20061580
- rps18: located in, HDA PMID:16207701; HDA PMID:20061580
- rps19: located in, HDA PMID:16207701; HDA PMID:18633119; HDA PMID:20061580
- rps2: located in, HDA PMID:18633119; HDA PMID:20061580
- rps3: located in, HDA PMID:20061580
- rps4: located in, HDA PMID:16207701; HDA PMID:18633119; HDA PMID:20061580
- rps8: located in, HDA PMID:20061580
- RPS9: located in, HDA PMID:16207701; HDA PMID:20061580
- RRF: located in, HDA PMID:18633119; HDA PMID:20061580
- SAL1 (SAL1 phosphatase-like protein): located in, HDA PMID:16207701; HDA PMID:20061580
- SAPX: located in, HDA PMID:18633119; HDA PMID:20061580; IEA
- SBE2.1: located in, HDA PMID:18633119; IEA
- SBE2.2: located in, HDA PMID:16207701; HDA PMID:18633119; IEA
- SBPASE: located in, HDA PMID:16207701; HDA PMID:18633119; HDA PMID:20061580
- SCO1: located in, HDA PMID:16207701; HDA PMID:18633119; HDA PMID:20061580
- SEX1: located in, HDA PMID:16207701; HDA PMID:18633119; HDA PMID:20061580
- SEX4: located in, HDA PMID:18633119; HDA PMID:20061580
- SHM1 (serine transhydroxymethyltransferase 1): located in, HDA PMID:20061580
- SHM3: located in, HDA PMID:20061580
- SIR: is active in, IBA | located in, HDA PMID:18633119; HDA PMID:20061580; IEA
- SKL1: located in, HDA PMID:18633119
- SPP: located in, HDA PMID:18633119; IEA
- SPS2: located in, HDA PMID:20061580
- SS1: located in, HDA PMID:16207701; HDA PMID:18633119; HDA PMID:20061580
- SSI2: located in, HDA PMID:16207701; HDA PMID:18633119; HDA PMID:20061580; IEA
- SVR3: located in, HDA PMID:16207701; HDA PMID:18633119; HDA PMID:20061580
- SVR7: is active in, IBA | located in, HDA PMID:20061580
- SYCO ARATH: located in, HDA PMID:20061580
- TAP38: located in, IDA PMID:20176943; IEA
- TH1: located in, HDA PMID:20061580
- THI1: located in, HDA PMID:16207701; HDA PMID:18633119; HDA PMID:20061580; IEA
- THIC: located in, HDA PMID:16207701; IDA PMID:18048325; HDA PMID:18633119; HDA PMID:20061580; 1 more
- THM1: located in, HDA PMID:16207701; HDA PMID:18633119; IDA PMID:19259774; HDA PMID:20061580; 1 more
- THX: located in, HDA PMID:16207701; IDA PMID:19259774; IEA
- TIM: located in, HDA PMID:16207701; HDA PMID:18633119; HDA PMID:20061580
- TPI: located in, HDA PMID:16207701; HDA PMID:20061580
- TPS03: located in, ISS; IEA
- TPS10: located in, ISS; IEA
- TRA2: located in, HDA PMID:16207701; HDA PMID:20061580
- TRP1: located in, HDA PMID:18633119; HDA PMID:20061580
- TRX-M4: located in, HDA PMID:20061580; IEA
- TRX3: located in, HDA PMID:16207701
- TRXF1: located in, HDA PMID:16207701; HDA PMID:18633119; HDA PMID:20061580; IEA
- TRXF2: located in, IDA PMID:19259774; IEA
- TSA1: located in, HDA PMID:16207701; IEA
- TSB1: located in, HDA PMID:18633119; HDA PMID:20061580
- TSB2: located in, HDA PMID:20061580
- TUA4: located in, HDA PMID:20061580
- TUB4: located in, HDA PMID:20061580
- TUB5: located in, HDA PMID:20061580
- TY1: located in, IDA PMID:19259774; IEA
- ty2 (thioredoxin Y2): located in, HDA PMID:18633119; HDA PMID:20061580; IEA
- UPP: located in, HDA PMID:20061580
- VAR3: located in, IDA PMID:15340011
- WCRKC1: is active in, IBA | located in, IDA PMID:19259774; IDA PMID:30104347; IEA
- WCRKC2: located in, IDA PMID:19259774; IDA PMID:30104347; IEA
- WHY3 (ssDNA-binding transcriptional regulator): located in, HDA PMID:20061580
- WIN1 (HOPW1-1-interacting 1): located in, HDA PMID:16207701; HDA PMID:20061580
- ZKT: located in, HDA PMID:18633119; IDA PMID:25587003

Genes annotated directly: located in, IEA (72):
ABCI13 ACA2 ACA3 ACA4 ACA5 ACA6 ACA7 ACA8 accD ADT1 ADT2 ADT4 ADT5 ADT6 APS3 ASE3 AT1G02660 AT1G18440 AT1G56350 AT1G68660 AT1G73110 AT2G25870 AT3G04050 AT3G25960 AT3G49160
AT3G55650 AT4G12170 AT4G26390 AT4G29890 AT5G08570 AT5G16140 AT5G22620 AT5G38290 AT5G56350 AT5G63680 CAF1 CAF2 CAO CCL CDPMEK CFM2 CLA1 CPFTSY CPNIFS CRS1 EMB3003 FHY1 G6PD3 G6PD4 GAPCP-1
GAPCP-2 GLU2 GUN5 J11 MPPalpha NAGK NFU1 PD1 PDF1A PDF1B Pnsl5 PPH PREP2 RECA1 RFNR1 RFNR2 RNEE/G RP1 SPPA SS4 Tic62 ycf2

Genes annotated directly: is active in, IBA (13):
- AT2G23400 (Undecaprenyl pyrophosphate synthetase family protein)
- AT3G59890 (Dihydrodipicolinate reductase, bacterial/plant)
- AT5G46580 (pentatricopeptide (PPR) repeat-containing protein)
- AT5G58784 (Undecaprenyl pyrophosphate synthetase family protein)
- CCD1 (carotenoid cleavage dioxygenase 1)
- CPT (cis-prenyltransferase)
- cPT5 (Undecaprenyl pyrophosphate synthetase family protein)
- cPT6 (Undecaprenyl pyrophosphate synthetase family protein)
- MRL7 (polyadenylate-binding protein 2-binding protein)
- NCED4 (nine-cis-epoxycarotenoid dioxygenase 4)
- NCED5 (nine-cis-epoxycarotenoid dioxygenase 5)
- PMH1 (putative mitochondrial RNA helicase 1)
- PMH2 (putative mitochondrial RNA helicase 2)

Shown not to apply (1):
- HCF164 (Thioredoxin superfamily protein): located in, IDA PMID:19259774

Further genes annotated to more specific terms (101):
- PTAC5 (plastid transcriptionally active 5)
- AT1G28150 (uncharacterized protein)
- PSY (PHYTOENE SYNTHASE)
- MURE (ALBINO OR PALE-GREEN 13)
- AT4G01150 (CURVATURE THYLAKOID 1A-like protein)
- PAM68 (PAM68-like protein (DUF3464))
- AT3G27110 (Peptidase family M48 family protein)
- ATPD (F-type H+-transporting ATPase subunit delta)
- rpoB (RNA polymerase beta subunit)
- ARP (apurinic endonuclease-redox protein)
- psaA (photosystem I P700 chlorophyll a apoprotein A1)
- AT3G24190 (Protein kinase superfamily protein)
- AT4G13200 (uncharacterized protein)
- TRX z (Thioredoxin z)
- GYRB1 (DNA gyrase subunit B)
- PTAC12 (plastid transcriptionally active 12)
- FSD3 (Fe superoxide dismutase 3)
- AT3G12930 (Lojap-related protein)
- AT2G03390 (uvrB/uvrC motif-containing protein)
- POLGAMMA1 (polymerase gamma 1)
- AT2G41040 (S-adenosyl-L-methionine-dependent methyltransferases superfamily protein)
- PTAC3 (plastid transcriptionally active 3)
- PTAC6 (plastid transcriptionally active 6)
- FLN1 (fructokinase-like 1)
- NTH2 (endonuclease III 2)
- PRXQ (Thioredoxin superfamily protein)
- AT1G32220 (NAD(P)-binding Rossmann-fold superfamily protein)
- LHCA1 (chlorophyll a-b binding protein 6)
- ACDO1 (Protein kinase superfamily protein)
- AT5G08720 (polyketide cyclase/dehydrase/lipid transporter)
- FIB4 (Plastid-lipid associated protein PAP / fibrillin family protein)
- psaC (photosystem I subunit VII)
- PES1 (Esterase/lipase/thioesterase family protein)
- AT1G26090 (P-loop containing nucleoside triphosphate hydrolases superfamily protein)
- AT3G10130 (SOUL heme-binding family protein)
- psbC (photosystem II 44 kDa protein)
- PSBY (photosystem II BY)
- PSAD-1 (photosystem I subunit D-1)
- AT5G66470 (GTP-binding protein Era-like protein)
- KCO6 (Ca2+ activated outward rectifying K+ channel 6)
- UVR3 (DNA photolyase family protein)
- LHCA3 (PSI type III chlorophyll a/b-binding protein)
- AT3G14530 (Terpenoid synthases superfamily protein)
- MFP1 (MAR binding filament-like protein 1)
- AT2G46910 (Plastid-lipid associated protein PAP / fibrillin family protein)
- PLAT1 (Lipase/lipooxygenase, PLAT/LH2 family protein)
- AT1G79600 (Protein kinase superfamily protein)
- EMB3129 (GTP-binding family protein)
- AT5G05200 (Protein kinase superfamily protein)
- HSP21 (heat shock protein 21)
- PTAC2 (plastid transcriptionally active 2)
- GYRA (DNA GYRASE A)
- AT1G06690 (NAD(P)-linked oxidoreductase superfamily protein)
- AT3G43910 (MutS2)
- AT3G07700 (Protein kinase superfamily protein)
- AT1G71810 (Protein kinase superfamily protein)
- AT1G52590 (Putative thiol-disulfide oxidoreductase DCC)
- AT3G29430 (Terpenoid synthases superfamily protein)
- PTAC16 (plastid transcriptionally active 16)
- AT3G56010 (uncharacterized protein)
- AT2G34460 (NAD(P)-binding Rossmann-fold superfamily protein)
- PGL34 (plastoglobulin 34kD)
- PSI-P (photosystem I P subunit)
- PTAC9 (plastid transcriptionally active 9)
- AT4G22240 (Plastid-lipid associated protein PAP / fibrillin family protein)
- PRIN2 (Serine/Threonine-kinase)
- AT2G35490 (Plastid-lipid associated protein PAP / fibrillin family protein)
- FSD2 (Fe superoxide dismutase 2)
- AT3G19810 (BTB/POZ domain protein, putative (DUF177))
- AT3G61320 (Bestrophin-like protein)
- AT1G78140 (S-adenosyl-L-methionine-dependent methyltransferases superfamily protein)
- LHCB5 (light harvesting complex of photosystem II 5)
- PTAC15 (plastid transcriptionally active 15)
- PTAC7 (plastid transcriptionally active7)
- MEE40 (Pentatricopeptide repeat (PPR) superfamily protein)
- PES2 (Esterase/lipase/thioesterase family protein)
- NDC1 (NAD(P)H dehydrogenase C1)
- PSAL (photosystem I subunit l)
- PTAC14 (plastid transcriptionally active 14)
- CAB3 (chlorophyll A/B binding protein 3)
- AT3G32040 (Terpenoid synthases superfamily protein)
- AT5G19940 (Plastid-lipid associated protein PAP / fibrillin family protein)
- LHCB2.2 (photosystem II light harvesting complex protein 2.2)
- PTAC13 (plastid transcriptionally active 13)
- AT3G26070 (Plastid-lipid associated protein PAP / fibrillin family protein)
- VTE1 (tocopherol cyclase, chloroplast / vitamin E deficient 1 (VTE1) / sucrose export defective 1 (SXD1))
- AOS (allene oxide synthase)
- ATNTH1 (DNA glycosylase superfamily protein)
- AT5G48470 (uncharacterized protein)
- AT2G45870 (Bestrophin-like protein)
- PSAE-1 (Photosystem I reaction centre subunit IV / PsaE protein)
- PSAF (photosystem I subunit F)
- WHY1 (ssDNA-binding transcriptional regulator)
- LHCB4.1 (light harvesting complex photosystem II)
- GGPS3 (geranylgeranyl pyrophosphate synthase 3)
- rpoC1 (RNA polymerase beta' subunit)
- AT2G26840 (MutS2)
- SCAR4 (SCAR family protein 4)
- FLN2 (fructokinase-like protein)
- RAP (RAP)
- PTAC18 (plastid transcriptionally active 18)
